Abnormal lip morphology
Homo sapiens, Human Phenotype Ontology gene annotations

An abnormality of the lip.

Identifier: HP:0000159
Synonyms: Abnormal lip; Abnormality of the lip; Lip abnormality
Parent terms: is a Abnormal oral cavity morphology
Child terms with annotated genes: Abnormal upper lip morphology (1031); Abnormal lower lip morphology (261); Lip telangiectasia (6); Thin vermilion border (449); Lip freckle (1); Thick vermilion border (302); Eclabion (185); Swollen lip (7); Lip fissure (3); Vascular malformation of the lip (2); Abnormal lip pigmentation (5); Chapped lip (3); Lip pit (13); Cheilitis (61); Cleft lip (235)
Further genes annotated only to more specific terms: 1299

Genes with this phenotype in their diseases (14):
- CPLX1 (complexin 1): Wolf-Hirschhorn syndrome (ORPHA:280, very frequent)
- IL17F (interleukin 17F): Chronic mucocutaneous candidiasis (ORPHA:1334, very frequent)
- IL17RC (interleukin 17 receptor C): Chronic mucocutaneous candidiasis (ORPHA:1334, very frequent)
- NSD2 (nuclear receptor binding SET domain protein 2): Wolf-Hirschhorn syndrome (ORPHA:280, very frequent)
- UBE3B (ubiquitin protein ligase E3B): Oculocerebrofacial syndrome, Kaufman type (ORPHA:2707, frequent)
- LETM1 (leucine zipper and EF-hand containing transmembrane protein 1): Wolf-Hirschhorn syndrome (ORPHA:280, very frequent)
- CTBP1 (C-terminal binding protein 1): Wolf-Hirschhorn syndrome (ORPHA:280, very frequent)
- IL17RA (interleukin 17 receptor A): Chronic mucocutaneous candidiasis (ORPHA:1334, very frequent)
- RIN2 (Ras and Rab interactor 2): RIN2 syndrome (ORPHA:217335, very frequent)
- NELFA (negative elongation factor complex member A): Wolf-Hirschhorn syndrome (ORPHA:280, very frequent)
- SMAD4 (SMAD family member 4): Myhre syndrome (ORPHA:2588, frequent)
- TRAF3IP2 (TRAF3 interacting protein 2): Chronic mucocutaneous candidiasis (ORPHA:1334, very frequent)
- CLEC7A (C-type lectin domain containing 7A): Chronic mucocutaneous candidiasis (ORPHA:1334, very frequent)
- PIGG (phosphatidylinositol glycan anchor biosynthesis class G (EMM blood group)): Wolf-Hirschhorn syndrome (ORPHA:280, very frequent)
